Disease: Testicular Diseases
Species: Homo sapiens
Database: DisGeNET, curated associations
UMLS: C0039584
Class: Disease or Syndrome

Associated genes (4):
- FASLG (Fas ligand): score 0.31; CTD; 1 papers
- TSC22D3 (TSC22 domain family member 3): score 0.30; CTD; 1 papers
- IGSF1 (immunoglobulin superfamily member 1): score 0.30; CTD; 1 papers
- PPP3CA (protein phosphatase 3 catalytic subunit alpha): score 0.30; CTD; 1 papers
